Gene set: Exhibitionism
Species: Homo sapiens
Database: Harmonizome dataset DISEASES Text-mining Gene-Disease Association Evidence Scores 2025
Set type: disease
Association: gene-disease associations from automated text-mining of biomedical literature
Measurement: association by text-mining

Genes (31):
PIR, OSTF1, MAOA, SIPA1L1, DRD4, TTC12, H1-1, H1-5, ADCY4, SAAL1, BAAT, OXT, ANKK1, SLC6A4, ABCD1, A1BG, SHOC2, MAOB, ADCY3, DNAL1, RNASE11, CFAP100, BTNL2, DRD2, ADAP1,
FIMP1, ZAR1, RENBP, H2AC20, H2AC18, FAR2
